Experiment (factor, cell type, genome): CTCF KIDNEYEPITHELIALCELL HG19
Species: Homo sapiens
Database: ChEA3, ENCODE ChIP-seq library
Content: genes bound by the factor in one ENCODE ChIP-seq experiment

Putative targets (2005):
AAAS, AADAT, AANAT, AARS2, ABCA15P, ABCA17P, ABCA2, ABCA3, ABCA7, ABCB9, ABCC10, ABCD4, ABCE1, ABHD3, ABHD5, ABHD6, ABHD8, ABI1, ABLIM3, ABR, ACAD10, ACBD6, ACCS, ACKR3, ACOT13,
ACP2, ACTA2, ACTL10, ACTL8, ACTR3C, ACYP2, ADAM17, ADAM22, ADAM30, ADAM32, ADAMTS1, ADCK5, ADD2, ADGRG3, ADGRG6, ADPRS, ADSS2, AFF1, AFMID, AGAP2, AGAP2-AS1, AGBL3, AGFG1, AGO1, AHCY,
AHCYL1, AJUBA, AKAP1, AKR1B1, ALAD, ALCAM, ALDH7A1, ALG10, ALG10B, ALG13, ALG5, ALKBH2, ALKBH5, ALOXE3, ALPL, ANK3, ANKFY1, ANKK1, ANKRD2, ANKRD20A5P, ANKRD31, ANKRD39, ANKRD46, ANKRD52, ANKRD6,
ANKRD63, ANO3, ANO6, ANP32B, ANTXR1, ANXA2P2, ANXA7, AOX1, AP2A2, AP4B1, AP4E1, APBA3, APBB1IP, APBB2, API5, APOBEC3C, APOO, APP, AQR, ARB2A, ARF4, ARG2, ARHGAP22, ARHGAP29, ARHGAP40,
ARHGEF2, ARL4A, ARL8B, ARMC10, ARMC5, ARPC1A, ARPC3, ARSA, ARSK, ARV1, ASB6, ASB8, ASF1A, ASNSD1, ATAD1, ATAD2B, ATE1, ATG16L1, ATG5, ATL3, ATM, ATMIN, ATN1, ATP10D, ATP12A,
ATP1A1, ATP5ME, ATP5MK, ATP5PO, ATP6V0B, ATP6V0D1, ATP6V0E2, ATP6V1D, ATP6V1G2, ATP7A, ATP9B, ATPAF2, ATXN1, ATXN3, AURKAIP1, AXDND1, AZI2, B3GALT4, B3GAT3, B3GLCT, B4GALNT1, B4GALT3, BACE1, BACE2, BACH2,
BAG1, BAIAP2L1, BAK1, BANK1, BARX2, BATF2, BBS5, BCAR3, BCAS4, BCAT2, BCL2L1, BCOR, BCRP2, BDH2, BECN1, BICDL3P, BICRA, BIRC2, BIRC3, BLOC1S5, BLOC1S5-TXNDC5, BMP1, BMPER, BMPR1B, BNC2,
BNIP1, BNIP3L, BOD1L1, BOLA3, BOLA3-DT, BOLL, BORCS5, BPGM, BPTF, BRAP, BRAT1, BRD7, BRIX1, BSCL2, BTBD17, BTBD18, BTC, C1QBP, C1QL2, C1QL4, C1R, C1RL, C1S, C2CD3, C2CD4A,
C2CD4B, C2CD5, CA13, CAB39, CAB39L, CACNG7, CADM1, CALB2, CALCRL, CALHM5, CALR3, CAMK2D, CAMK4, CAMLG, CAMTA2, CAPN1, CAPN5, CARM1, CARS2, CASP10, CASP2, CASP3, CASP7, CASTOR3P, CATSPER4,
CATSPERD, CATSPERG, CATSPERT, CAV1, CBLN2, CBR4, CBX8, CCBE1, CCDC127, CCDC142, CCDC144A, CCDC144CP, CCDC144NL, CCDC149, CCDC163, CCDC59, CCDC6, CCDC63, CCDC69, CCDC7, CCDC82, CCDC83, CCDC87, CCDC90B, CCND1,
CCNJ, CCPG1, CCR1, CCSER1, CCZ1, CCZ1B, CD200, CD274, CD38, CD80, CD8A, CDADC1, CDC25B, CDC27, CDC37L1, CDC42BPG, CDC42SE1, CDC73, CDCA8, CDH11, CDH12, CDH2, CDK17, CDK20, CDKN2B-AS1,
CDKN3, CDS2, CEBPA, CEBPB, CEBPZ, CECR3, CELF1, CENPF, CEP104, CEP120, CEP135, CERCAM, CERKL, CERS5, CES3, CETN4P, CFAP251, CFAP58, CGB1, CGB2, CGRRF1, CHAC1, CHCHD5, CHD1L, CHD9,
CHGB, CHMP5, CHN1, CHRNA7, CIAO3, CIB2, CIDEB, CILK1, CLCF1, CLDN1, CLDN6, CLGN, CLOCK, CLU, CLUHP3, CLUL1, CNIH1, CNNM3, CNNM4, CNPY1, COG2, COG3, COG8, COIL, COL21A1,
COL6A2, COL6A4P1, COL8A2, COMMD2, COMMD6, COMMD8, COMTD1, COPS4, COPS8, COQ10A, COQ10B, COQ2, CORO1C, COX15, COX6A1, CPE, CPEB3, CPNE3, CPNE4, CPSF1, CRACR2A, CRB2, CRBN, CREB3L4, CREG2,
CREM, CRISPLD1, CRYBB2P1, CSDE1, CSK, CSPP1, CSRNP2, CSTF3, CT45A6, CT62, CTNNA2, CTPS1, CTR9, CUL5, CUX1, CWF19L2, CX3CL1, CXCL1, CXCL2, CXCL3, CYB561D1, CYB5A, CYB5R4, CYP2R1, CYP4V2,
CYP7B1, CYRIB, DAAM2, DAB2, DAGLA, DAPK3, DBNDD1, DCC, DCLRE1B, DCP1B, DCTN1, DCUN1D4, DDAH2, DDOST, DDX10, DDX18, DDX20, DDX46, DDX47, DDX6, DEF6, DEF8, DEFB123, DENND4B, DENR,
DEPDC1, DET1, DFFB, DGAT1, DGAT2, DHFR, DHRS13, DHRS7, DHX34, DHX8, DIAPH1, DIAPH2, DIP2B, DIRC3, DMAC2, DMC1, DNAH12, DNAJC11, DNASE2, DNLZ, DNM1, DNMT3A, DOC2GP, DOCK6, DOP1A,
DPEP3, DPH7, DPP8, DPP9, DPY19L1, DPYSL3, DRAM1, DRC2, DTD1, DTWD2, DUSP11, DUSP12, DUSP18, DYNC2H1, DYNLL1, DYNLT2, DYNLT5, DYRK3, EAF1, EAF2, EARS2, ECD, ECHDC2, ECI1, EDAR,
EDN1, EDN2, EEF2K, EFHD1, EHD1, EHD2, EHD3, EI24, EID2, EID2B, EIF1B, EIF1B-AS1, EIF2B4, EIF2D, EIF2S1, EIF3D, EIF3G, EIF4EBP3, EIF5B, ELAPOR2, ELAVL4, ELMOD1, ELMOD2, ELOVL7, EMC9,
EMID1, EML3, EMP2, ENDOG, ENOSF1, ENOX1, ENTPD4, ENTPD7, EOMES, EP300, EPDR1, EPHA1, EPHB1, EPM2A, EPRS1, EPS8, ERAL1, ERCC6, ERCC6L2-AS1, ERLIN2, ERMN, ERMP1, ERP29, ESM1, ESS2,
ETS2, EXD1, EXD3, EXOG, EXOSC1, EXOSC6, EXPH5, EXT2, EXTL3, F2R, F3, F5, FAAH2, FABP5, FADS1, FAF2, FAM133B, FAM149B1, FAM161B, FAM162A, FAM193B, FAM199X, FAM201A, FAM225A, FAM225B,
FAM234B, FAM3C, FAM43A, FAM47E, FAM50B, FAM66B, FAM66C, FAM8A1, FANCI, FARS2, FASN, FBXL13, FBXL7, FBXL8, FBXL9P, FBXO34, FBXO4, FBXO42, FBXO43, FBXO46, FBXO47, FBXO6, FBXO7, FBXW5, FCHO2,
FCHSD1, FDX1, FGD6, FGF9, FGFBP2, FGFR1, FGFR4, FHIP2A, FIBP, FITM2, FLNB, FLRT3, FLT3LG, FMNL2, FNTB, FOXA3, FRA10AC1, FRG1, FRG1BP, FRMD4B, FRMD6-AS1, FRS3, FRY, FSD1L, FTCDNL1,
FTSJ3, FUCA1, FUZ, FXN, FXR1, FXR2, FXYD7, FYN, FYTTD1, GAA, GAB1, GABPB2, GAD2, GADD45G, GADL1, GALK1, GALNT11, GALNT14, GALNT16, GALNT4, GALT, GAMT, GAPVD1, GATA6, GATAD1,
GATB, GCHFR, GDE1, GDF15, GDPD1, GDPD2, GEMIN4, GFM1, GGACT, GGCX, GGNBP1, GGT7, GHITM, GJC3, GLB1L3, GLIPR1L1, GLIPR1L2, GLOD5, GLUD2, GMFB, GMPS, GNAI1, GNAS, GNMT, GNPDA1,
GNPTAB, GOLM1, GOSR1, GOT2, GPATCH2, GPBAR1, GPBP1, GPKOW, GPR156, GPR160, GPR37, GPR37L1, GPRC5A, GPRIN1, GPSM2, GRAMD1C, GRIA4, GRIK4, GRIN2C, GRIN3B, GRK2, GRK4, GRM1, GRPR, GSS,
GSTA4, GSTM1, GSTP1, GTF2F1, GTF2F2, GTF2I, GTF3C4, GTPBP10, GTPBP4, GTSE1, GUCY1B1, GUCY2EP, GUK1, GULP1, GUSBP1, GUSBP4, GYG1, GYS1, H1-1, H3C2, H4C4, H4C5, HAAO, HACD1, HACL1,
HACL2, HADHA, HADHB, HAUS6, HAUS7, HAX1, HCG11, HDDC3, HEATR5A, HEATR6, HEBP2, HECW2, HEXIM2, HGF, HIBCH, HIC1, HIF1AN, HINT1, HINT3, HIVEP3, HLCS, HM13, HMGB3P1, HMGN3, HMGN4,
HMGXB3, HMSD, HNRNPU, HNRNPUL1, HOMER3, HOOK2, HOXC10, HOXD10, HPD, HS1BP3, HS3ST1, HS3ST3B1, HSD17B11, HSD17B6, HSD3B7, HSDL1, HSF2, HSPA2, HSPA4L, HSPH1, HTR1E, HTR7, HTT-AS, HUNK, HYAL3,
HYCC1, HYCC2, HYKK, HYOU1, IARS1, IBA57, ICAM1, IER2, IER3, IFFO1, IFI27L2, IFI35, IFITM2, IFT38, IFT46, IFT74, IGBP1, IGFBP5, IGSF9, IKZF3, IL12A, IL6R, ILF2, IMP4, INKA2,
INO80D, INPP5E, INSIG2, INSYN2B, INTS1, INTS3, IPO9, IQCB1, IQCC, IQGAP2, IRAG1-AS1, IRAK2, IRAK4, IRF9, ITGA1, ITGA10, ITGA2, ITGB3, ITM2C, IVNS1ABP, IZUMO4, JADE1, JAK2, JDP2, JMJD7,
JMJD7-PLA2G4B, KAT2B, KAT5, KAT6B, KCNC1, KCNF1, KCNH1, KCNJ11, KCNJ6, KCNMB4, KCNT1, KCNV1, KCTD14, KCTD18, KCTD19, KCTD6, KDELR1, KDM1A, KDM2B, KDM3B, KHDC1, KHDC4, KHK, KIAA0040, KIAA1143,
KIAA1191, KIAA1328, KIF15, KIF20B, KIF21A, KIF9-AS1, KIFAP3, KIFBP, KITLG, KIZ, KLHDC9, KLHL27, KLHL3, KRI1, KRT20, KRT7, KRTCAP2, KRTCAP3, KY, LAMA2, LAMA3, LAMB2, LAMC3, LAMTOR1, LAMTOR5,
LATS2, LCN10, LDAF1, LENG1, LEO1, LHX8, LIMK2, LIN7C, LIN9, LINC00240, LINC00466, LINC00482, LIX1, LMBR1L, LMBRD1, LMO1, LMOD1, LMTK2, LOH12CR2, LPGAT1, LPIN3, LRIF1, LRRC36, LRRC42, LRRC4C,
LRRC59, LRRC71, LRRN4, LRRTM3, LSM11, LSM4, LUC7L2, LXN, LYPD6, LYRM4, MACC1, MACROH2A2, MALL, MAML2, MAN2A1, MAN2A2, MAN2B2, MAP2K1, MAP2K7, MAP3K1, MAP3K10, MAP3K12, MAP3K20, MAP3K5, MAP4K2,
MAP4K4, MAP4K5, MAP6D1, MAP7, MAPK14, MAPK1IP1L, MAPK8IP3, MAPKBP1, MAPT, MARCHF3, MARCHF5, MARCHF7, MARVELD2, MAT2A, MAT2B, MATK, MATN4, MAU2, MB, MBD2, MBTPS2, MCFD2, MCIDAS, MCL1, MCM3AP-AS1,
MDC1, MDM2, MDP1, MECR, MED12L, MED17, MED23, MED4, MELTF-AS1, MEST, MESTIT1, METAP1, METTL2A, METTL2B, METTL5, METTL6, MFSD11, MFSD6L, MGAT2, MICAL1, MICAL3, MICU3, MIEF1, MIEN1, MINDY2,
MIPEP, MIR100HG, MIR1257, MIR1281, MIR130A, MIR1322, MIR138-1, MIR152, MIR1538, MIR155HG, MIR184, MIR1915, MIR197, MIR22, MIR2277, MIR3188, MIR330, MIR3648-1, MIR3661, MIR3939, MIR449C, MIR4521, MIR4645, MIR636, MIR663A,
MIS18BP1, MKNK1, MKNK2, MLEC, MLLT11, MMAA, MMACHC, MMP10, MMP14, MND1, MNMIP1, MOB1B, MOB2, MOB3A, MOB3B, MOGS, MON2, MORF4L2, MORN4, MOXD1, MPHOSPH6, MPP2, MPZL2, MREG, MRGPRF,
MRM1, MRPL1, MRPL16, MRPL17, MRPL34, MRPL38, MRPL39, MRPL58, MRPS2, MRPS30, MRPS33, MRRF, MSL1, MSN, MT1DP, MTCH2, MTDH, MTERF1, MTHFD1L, MTIF2, MTMR6, MTMR9, MTMR9LP, MUS81, MYBBP1A,
MYC, MYCBPAP, MYH10, MYH7B, MYL9, MYO18A, MYO1D, MYO3A, MYOM3, MYSM1, MZT2B, N4BP2, NAA20, NAA80, NAAA, NABP2, NADK2, NAE1, NAPB, NASP, NBL1, NBN, NBPF10, NCAPG2, NCBP2,
NCEH1, NCKAP1, NCKIPSD, NCOA3, NCOA4, NCOR1, NCSTN, NDC1, NDRG1, NDST3, NDST4, NDUFA6, NDUFA7, NDUFAB1, NDUFAF4, NDUFB10, NDUFB11, NDUFB3, NDUFB7, NDUFV1, NECAP2, NEDD4, NEFL, NEGR1, NEK4,
NEK5, NELFA, NEURL3, NEXMIF, NEXN, NFATC2, NFE2, NFKBIA, NFKBIL1, NFS1, NFU1, NHEJ1, NHLRC1, NID1, NIP7, NIPAL3, NKIRAS1, NLE1, NLRX1, NMB, NME1, NME1-NME2, NMT2, NMU, NMUR1,
NOB1, NOC3L, NOL11, NOL7, NOL9, NOM1, NOP10, NOP14, NOXA1, NPM2, NPPC, NPR1, NPY1R, NPY2R, NR2C1, NR4A3, NR6A1, NRG2, NRIP2, NRTN, NSG2, NSMCE1, NSMCE4A, NTAN1, NTHL1,
NTRK2, NTS, NUCB1, NUDT17, NUDT22, NUDT3, NUDT7, NUP107, NUP43, NUP50, NUS1, NXPH1, OAF, OAT, OCIAD2, OCLN, OCRL, ODAD1, ODAD3, OLFML3, OMA1, OPA1, OR2L13, OS9, OSBPL3,
OSBPL7, OSGEPL1, OTUD3, OVCA2, OXR1, OXTR, P2RX4, P4HA1, P4HTM, PABIR1, PABPC4, PAFAH2, PAH, PAIP2, PAK1, PAK6, PALM3, PANK2, PARD6G, PARK7, PARL, PARM1, PARP10, PARP14, PARP3,
PARP4, PBLD, PCBD2, PCCB, PCDH15, PCDHA2, PCDHAC1, PCDHB2, PCDHB5, PCDHB7, PCDHGA11, PCDHGA12, PCDHGA2, PCDHGB3, PCDHGB7, PCDHGC3, PCGEM1, PCGF6, PCM1, PCNA, PCNX1, PCP4, PCSK5, PCTP, PDCD11,
PDCL3, PDE3B, PDE4A, PDGFD, PDGFRL, PDRG1, PDS5A, PDS5B, PDSS2, PDXK, PDZD9, PEAR1, PEG10, PELI1, PELI2, PELO, PEMT, PEX1, PEX5L, PF4V1, PFDN4, PFKFB2, PGAM1, PHAX, PHKG1,
PHLDA1, PHTF2, PIERCE2, PIGC, PIGF, PIGH, PIGL, PIGO, PIH1D1, PIH1D2, PIK3IP1, PIN1, PINK1, PIP5K1C, PIPOX, PIR, PISD, PKHD1L1, PKN2, PKN3, PKNOX2, PLCB3, PLCXD2, PLEKHA8P1, PLEKHH3,
PLEKHJ1, PLPP3, PLPP6, PLPPR5, PLRG1, PLSCR3, PLXNB3, PMEPA1, PMPCB, PNPLA4, POFUT3, POLDIP3, POLH, POLM, POLR1F, POLR2C, POLR2D, POLR2H, POLR2J3, POLR2J4, POLR3A, POLR3B, POLR3E, PON3, POP1,
POU2F1, POU5F2, PPA2, PPARD, PPAT, PPCS, PPIF, PPIH, PPM1F, PPME1, PPP1R14A, PPP1R21, PPP1R7, PPP1R9A, PPP2CB, PPP6C, PPT1, PRAME, PRCD, PRDM1, PRDM5, PRDX3, PRDX5, PRECSIT, PRELID1,
PRELID2, PRICKLE2, PRICKLE3, PRKAA1, PRKAB2, PRKAG1, PRKCE, PRKCG, PRKCH, PRMT7, PRPF18, PRPF40B, PRPF6, PRR14, PRR23B, PRR23C, PRRC2C, PRSS21, PRSS30P, PRSS50, PRTFDC1, PRTG, PSAT1, PSD3, PSMB4,
PSMB7, PSMC3IP, PSMD11, PSMD12, PSMD3, PSMD6, PSMD8, PSME3, PTGER1, PTGS2, PTP4A1, PTPN1, PTPN13, PTPN18, PTPN9, PTPRE, PUS7L, PXDC1, PXN, PXYLP1, PYGO2, PYROXD1, QDPR, QRFP, QSER1,
R3HCC1, RAB11A, RAB12, RAB14, RAB1A, RAB21, RAB24, RAB27B, RAB2B, RAB3IP, RAB6A, RABGGTA, RAD1, RAD51D, RAD54B, RADIL, RALGAPA1, RANGAP1, RAPGEF3, RARS1, RASGRP1, RASSF6, RBBP6, RBM10, RBM15B,
RBM17, RBM19, RBM34, RBM45, RBM48, RBMXL2, RBPJ, RBPJL, RCAN2, REEP5, REL, RELT, REPS1, RERG, REXO2, RFC2, RFFL, RFK, RGMB, RGPD5, RGPD8, RGS20, RGS22, RGS6, RGS7BP,
RGS9, RHCG, RHOC, RHOJ, RHOT1, RHOT2, RIDA, RIF1, RIMS1, RINT1, RIOK1, RMDN1, RMRP, RNASE8, RND1, RND3, RNF123, RNF141, RNF144A, RNF146, RNF150, RNF152, RNF214, RNF216, RNF216P1,
RNF217-AS1, RNF224, RNF34, RNF39, RNF43, RNF7, RNLS, RNU4ATAC, ROM1, ROMO1, ROR1, ROR2, RP9, RP9P, RPGR, RPIA, RPL10A, RPL10L, RPL11, RPL22L1, RPL23AP82, RPL26, RPL26L1, RPL29, RPL36,
RPL36A, RPL36A-HNRNPH2, RPL38, RPL39L, RPL5, RPLP0, RPP14, RPP40, RPRM, RPS15, RPS16, RPS20, RPS28, RPS3A, RPS4X, RPSA, RRAGA, RRP1, RRS1, RSAD1, RSBN1L, RSF1, RSL24D1, RSPH3, RTN3,
RTN4R, RUBCN, RUBCNL, RUFY2, RUFY4, RWDD3, S100A1, SAAL1, SACK1D, SAE1, SAMD11, SARAF, SAT1, SBK2, SCAF11, SCAF8, SCAI, SCAMP1, SCAP, SCARA5, SCARNA2, SCG2, SCN2A, SCN3A, SCN9A,
SCO1, SCO2, SCRN2, SDC1, SDHAP3, SDHD, SEC14L1, SEC22C, SEC31A, SEC61B, SEC62, SECISBP2L, SELENOT, SELENOV, SELL, SEMA3C, SEMA3E, SEMA3G, SEMA6A, SEPTIN2, SEPTIN7P2, SERPINB1, SERPINB6, SERPINE1, SERTAD2,
SERTAD4, SESN1, SETBP1, SETD1A, SETD7, SETDB2, SF3A3, SFI1, SGCD, SGCE, SGCZ, SGF29, SGK1, SGPL1, SGTA, SH3BGRL3, SH3GL1, SH3GLB1, SH3PXD2A, SH3RF1, SHC4, SHTN1, SIPA1, SIRT4, SIRT7,
SKIC3, SLAIN2, SLC14A2, SLC16A14, SLC16A9, SLC17A1, SLC17A9, SLC19A2, SLC22A17, SLC25A18, SLC25A22, SLC25A37, SLC25A38, SLC25A4, SLC25A44, SLC25A48, SLC25A5-AS1, SLC25A51, SLC26A6, SLC27A2, SLC29A3, SLC2A11, SLC2A8, SLC30A5, SLC31A2,
SLC35A1, SLC35B1, SLC35B4, SLC35E2B, SLC35G2, SLC36A1, SLC37A4, SLC38A11, SLC38A4, SLC39A1, SLC39A3, SLC43A1, SLC44A3, SLC48A1, SLC50A1, SLC5A10, SLC60A1, SLC60A2, SLC61A1, SLC6A15, SLC7A6OS, SLC9A4, SLC9A5, SLC9A8, SLIT3,
SLITRK6, SMAGP, SMARCC2, SMARCD1, SMPD2, SMPDL3B, SMTNL2, SMYD3, SNAPC3, SNAPC5, SNAPIN, SNAR-G1, SNAR-G2, SNAR-H, SNHG11, SNHG20, SNHG7, SNORA17A, SNORA52, SNORD111B, SNORD1C, SNORD50A, SNORD89, SNRNP40, SNRPD1,
SNRPE, SNRPF, SNX10, SNX11, SNX16, SNX17, SNX19, SNX2, SNX7, SOAT1, SOCS2, SOCS4, SORL1, SOX13, SPAST, SPATA20, SPATA2L, SPATS2L, SPECC1, SPECC1L, SPEF1, SPEF2, SPG11, SPHK2, SPINK2,
SPOCD1, SPOCK1, SPOPL, SPRED2, SPRY4, SPRYD4, SPRYD7, SRBD1, SREK1IP1, SRF, SRGAP1, SRGAP3, SRP9, SRRM3, SRRT, SRSF3, SRSF4, SRSF9, SRXN1, SSBP1, SSRP1, ST3GAL5, ST6GALNAC2, ST6GALNAC5, STAG1,
STAG2, STAG3L4, STAM2, STAMBPL1, STARD10, STARD9, STAU2, STEAP1, STEAP1B, STEAP2, STIP1, STK32A, STOML1, STX16, STX16-NPEPL1, STXBP3, STYK1, SUFU, SUGT1, SULF2, SUMF2, SVIL, SVIP, SWAP70, SYCE3,
SYCP2L, SYNRG, SYS1, SYT12, TAB1, TACR1, TADA1, TAF12, TAF1B, TAF1C, TAFA2, TAFA4, TAMM41, TBC1D14, TBC1D2, TBC1D25, TBCA, TBCE, TBL2, TBPL1, TBPL2, TBX1, TBX21, TBX6, TCHP,
TCTN3, TDG, TDRD7, TDRKH, TEF, TEN1, TEN1-CDK3, TEX22, TEX261, TFAM, TFIP11, TFPI2, TGFBI, TGM2, THAP2, THAP8, THOC2, THOC5, THUMPD1, THYN1, TIMCC, TIMM8B, TIMP2, TIPARP-AS1, TIPRL,
TK1, TLCD1, TLCD5, TLE3, TLL2, TLR1, TLR10, TLR2, TLR6, TM2D2, TM2D3, TM7SF3, TMBIM1, TMC4, TMC5, TMC7, TMCO1, TMCO6, TMED1, TMED3, TMED8, TMEM106A, TMEM106C, TMEM120A, TMEM134,
TMEM144, TMEM150A, TMEM170A, TMEM179B, TMEM18, TMEM184A, TMEM208, TMEM221, TMEM242, TMEM255B, TMEM272, TMEM41B, TMEM44, TMEM51, TMEM65, TMEM97, TMOD4, TMT1B, TMTC4, TMX1, TNFRSF10A, TNFRSF10B, TNFRSF11A, TNFRSF14, TNFRSF21,
TNFSF12, TNFSF12-TNFSF13, TNR, TNS1, TOMM20L, TOMM22, TOMM6, TOMM7, TONSL, TOR2A, TOX4, TP53I11, TP53RK, TPD52L1, TPGS2, TPH2, TPPP3, TPR, TPST1, TRA2B, TRADD, TRAF6, TRAM1, TRAM1L1, TRAPPC3,
TRAPPC5, TRAPPC6A, TRHDE, TRIB3, TRIL, TRIM14, TRIM3, TRIM41, TRIOBP, TRMT11, TRO, TRPC4AP, TRPT1, TSC22D3, TSEN2, TSFM, TSLIG3C, TSNAXIP1, TSPAN6, TSSK3, TSSK6, TTC33, TTC39A, TTC5, TTC7B,
TTLL4, TTPAL, TUBB2A, TUBBP5, TUBG1, TUBGCP5, TUBGCP6, TUFM, TWSG1, TXNRD1, TYSND1, U2AF1, UBA6, UBA6-DT, UBASH3B, UBE2L6, UBE2O, UBE2Q2P1, UBE2Z, UBE3A, UBE3D, UBFD1, UBL7, UBR7, UBTD2,
UBXN2B, UBXN4, ULBP1, ULK3, UNC13B, UNC5C, UNC79, UQCRC1, UQCRQ, USP15, USP2, USP4, USP51, UTP23, UTP25, UTP6, VCF1, VCF2, VEZT, VGLL2, VIRMA, VPS13A, VPS13C, VPS13D, VPS18,
VPS25, VPS36, VPS37D, VPS4A, VPS8, VTI1A, WBP2, WDFY3-AS2, WDHD1, WDR19, WDR41, WDR5B, WDR7, WDR70, WFDC10A, WIF1, WIPF2, WLS, WRAP73, WRNIP1, WSCD2, XKR5, XPNPEP3, XPR1, XRN2,
XTBD1, XYLB, YDJC, YKT6, YLPM1, YME1L1, YTHDC2, YTHDF2, ZBBX, ZBED11, ZBTB33, ZBTB39, ZBTB45, ZC2HC1A, ZC3H10, ZC3H12C, ZC3H13, ZC3H7B, ZC3HAV1, ZC4H2, ZCCHC17, ZCCHC3, ZCCHC4, ZCCHC9, ZDHHC18,
ZDHHC6, ZDHHC7, ZEB2, ZFAND4, ZFC3H1, ZFP36, ZFP36L1, ZFP64, ZFYVE19, ZMYND12, ZNF114, ZNF148, ZNF180, ZNF212, ZNF219, ZNF221, ZNF234, ZNF251, ZNF256, ZNF266, ZNF268, ZNF280C, ZNF282, ZNF3, ZNF33A,
ZNF34, ZNF341, ZNF346, ZNF354A, ZNF354B, ZNF385A, ZNF398, ZNF417, ZNF425, ZNF462, ZNF468, ZNF490, ZNF502, ZNF525, ZNF527, ZNF548, ZNF554, ZNF555, ZNF566, ZNF568, ZNF585A, ZNF589, ZNF593, ZNF594, ZNF600,
ZNF607, ZNF611, ZNF620, ZNF621, ZNF627, ZNF638, ZNF670, ZNF670-ZNF695, ZNF691, ZNF697, ZNF701, ZNF746, ZNF761, ZNF765, ZNF767P, ZNF772, ZNF781, ZNF783, ZNF786, ZNF804B, ZNF814, ZNF829, ZNF83, ZNF835, ZNF843,
ZNF883, ZNHIT6, ZRANB2, ZSCAN12, ZZZ3
